Organism: Arabidopsis thaliana
Source: AGRIS AtRegNet

Confirmed direct targets (1):
GA2OX6

Confirmed direct targets, activated (4):
ABI5, ELF4, FHL, FHY1

Confirmed direct targets, activated, PMID 22634759 (1):
HEMB1

Transcription factor: FHY3 (AT3G22170)
